# positive regulation of necroptotic process

Organism: Canis lupus familiaris
Source: Gene Ontology annotations
Aspect: biological process
Evidence codes: IEA electronic annotation

Any process that increases the rate, frequency or extent of a necroptotic process, a necrotic cell death process that results from the activation of endogenous cellular processes, such as signaling involving death domain receptors or Toll-like receptors.

Genes annotated directly (3):
- RIPK1 (receptor interacting serine/threonine kinase 1): involved in, IEA
- RIPK3 (receptor interacting serine/threonine kinase 3): involved in, IEA
- ZBP1 (Z-DNA binding protein 1): involved in, IEA

Identifier: GO:0060545
Parent terms: is a regulation of necroptotic process; is a positive regulation of programmed necrotic cell death
Regulates: positively regulates necroptotic process
